Set: GOBP_RIBOSOMAL_LARGE_SUBUNIT_EXPORT_FROM_NUCLEUS
Species: Mus musculus
Database: MSigDB 2026.2.Mm, GO biological process
Description: ribosomal large subunit export from nucleus
Exact source: GO:0000055

Members (10):
Rbm10, Xpo1, Npm1, Sdad1, 1700009N14Rik, Rasl2-9, Nup88, Ran, Nmd3, Nup160
